hereditary angioedema 1
Rattus norvegicus, Alliance of Genome Resources disease annotations

A hereditrary angioedema characterized by episodic local subcutaneous edema and submucosal edema involving the upper respiratory and gastrointestinal tracts and that has material basis in heterozygous mutation in the C1 inhibitor gene (C1NH, SERPING1) on chromosome 11q.12.1.

Identifier: DOID:0080939
Synonyms: deficiency of C1 esterase inhibitor; HAE1; hereditary angioedema, autosomal recessive; hereditary angioedema type 1; hereditary angioedema type I; HEREDITARY ANGIOEDEMA WITH C1INH DEFICIENCY
Parent terms: is a autosomal recessive disease; is a C1 inhibitor deficiency; is a hereditary angioedema
Evidence codes: IEA electronic annotation

Associated genes (1):
- Serping1 (serpin family G member 1): implicated via orthology, IEA based on SERPING1 (Hsa)
